long-chain fatty-acyl-CoA biosynthetic process (GO:0035338)
Homo sapiens, miEAA, GO Annotations indirect mature

microRNAs (428):
hsa-miR-7847-3p hsa-miR-5692b hsa-miR-6780a-5p hsa-miR-329-5p hsa-miR-518a-5p hsa-miR-6818-5p hsa-miR-6134 hsa-miR-4682 hsa-miR-548ba hsa-miR-335-5p hsa-miR-30a-5p hsa-miR-874-3p hsa-miR-6851-5p hsa-miR-7111-5p hsa-miR-8084 hsa-miR-3658 hsa-miR-410-3p hsa-miR-4692 hsa-miR-519d-3p hsa-miR-431-5p hsa-miR-6884-5p hsa-miR-548at-5p hsa-miR-4252 hsa-miR-199b-3p hsa-miR-10a-5p
hsa-miR-340-5p hsa-miR-6764-5p hsa-miR-6818-3p hsa-miR-4531 hsa-miR-507 hsa-miR-2276-3p hsa-miR-30d-3p hsa-miR-3671 hsa-miR-7106-5p hsa-miR-30e-5p hsa-miR-6870-5p hsa-miR-30c-5p hsa-miR-7705 hsa-miR-130a-3p hsa-miR-1909-3p hsa-miR-383-3p hsa-miR-548t-5p hsa-miR-4695-5p hsa-miR-6895-3p hsa-miR-580-3p hsa-miR-4728-5p hsa-miR-1227-5p hsa-miR-125b-2-3p hsa-miR-4793-3p hsa-miR-381-3p
hsa-miR-374a-5p hsa-miR-548c-3p hsa-miR-4418 hsa-miR-1285-3p hsa-miR-4525 hsa-miR-4762-5p hsa-miR-4423-5p hsa-miR-4772-3p hsa-miR-200b-3p hsa-miR-548f-5p hsa-miR-633 hsa-miR-526b-5p hsa-miR-4446-5p hsa-miR-4644 hsa-miR-4450 hsa-miR-147a hsa-miR-4457 hsa-miR-6865-3p hsa-miR-570-5p hsa-miR-6867-5p hsa-miR-301b-3p hsa-miR-17-3p hsa-miR-106b-5p hsa-miR-128-3p hsa-miR-185-5p
hsa-miR-454-3p hsa-miR-3714 hsa-miR-6883-5p hsa-miR-3614-5p hsa-miR-4722-5p hsa-miR-301a-3p hsa-miR-339-5p hsa-miR-6802-5p hsa-miR-6511a-5p hsa-miR-616-5p hsa-miR-561-3p hsa-miR-130b-3p hsa-miR-3148 hsa-miR-100-5p hsa-miR-6720-5p hsa-miR-548g-3p hsa-miR-26b-5p hsa-miR-3908 hsa-miR-375-3p hsa-miR-1304-3p hsa-miR-5584-3p hsa-miR-3183 hsa-miR-3666 hsa-miR-3160-3p hsa-miR-4260
hsa-miR-6894-5p hsa-miR-6499-3p hsa-miR-3187-5p hsa-miR-215-5p hsa-miR-3689a-3p hsa-miR-5189-5p hsa-miR-4280 hsa-miR-92a-3p hsa-miR-6501-5p hsa-miR-1292-3p hsa-miR-4422 hsa-miR-24-1-5p hsa-miR-7108-5p hsa-miR-6835-3p hsa-miR-6501-3p hsa-miR-1915-3p hsa-miR-6893-5p hsa-miR-4474-3p hsa-miR-30b-3p hsa-miR-4277 hsa-miR-212-3p hsa-miR-3612 hsa-miR-1283 hsa-miR-373-5p hsa-miR-144-3p
hsa-miR-557 hsa-miR-6827-3p hsa-miR-6511b-5p hsa-miR-4638-5p hsa-miR-20a-5p hsa-miR-30c-1-3p hsa-miR-558 hsa-miR-451b hsa-miR-19b-3p hsa-miR-519a-3p hsa-miR-1273h-5p hsa-miR-3605-5p hsa-miR-4514 hsa-miR-378a-3p hsa-miR-548bb-3p hsa-miR-302c-3p hsa-miR-324-5p hsa-miR-4524b-3p hsa-miR-548am-3p hsa-miR-30b-5p hsa-miR-3163 hsa-miR-744-5p hsa-miR-16-5p hsa-miR-650 hsa-miR-4748
hsa-miR-6506-5p hsa-miR-191-5p hsa-miR-5692a hsa-miR-548an hsa-miR-6132 hsa-miR-548j-3p hsa-miR-551b-5p hsa-miR-548aj-3p hsa-miR-3934-5p hsa-miR-96-3p hsa-miR-24-2-5p hsa-miR-548d-3p hsa-miR-362-3p hsa-miR-5587-5p hsa-miR-484 hsa-miR-144-5p hsa-miR-5692c hsa-miR-6086 hsa-miR-509-5p hsa-miR-5590-3p hsa-miR-4295 hsa-miR-124-3p hsa-miR-527 hsa-miR-3929 hsa-miR-3977
hsa-miR-382-3p hsa-miR-6799-5p hsa-miR-1267 hsa-miR-3662 hsa-miR-6785-5p hsa-miR-508-5p hsa-miR-519c-3p hsa-miR-6862-3p hsa-miR-4766-3p hsa-miR-132-3p hsa-miR-646 hsa-miR-675-5p hsa-miR-4673 hsa-miR-766-5p hsa-miR-4257 hsa-miR-6811-5p hsa-miR-4713-5p hsa-miR-5699-3p hsa-miR-519b-3p hsa-miR-7152-5p hsa-miR-1468-3p hsa-miR-3616-3p hsa-miR-155-5p hsa-miR-369-3p hsa-miR-30c-2-3p
hsa-miR-455-3p hsa-miR-377-5p hsa-miR-6788-5p hsa-miR-4478 hsa-miR-3120-3p hsa-miR-580-5p hsa-miR-936 hsa-miR-1972 hsa-miR-5186 hsa-miR-5010-5p hsa-miR-4726-3p hsa-miR-485-5p hsa-miR-548aj-5p hsa-miR-6516-5p hsa-miR-548ai hsa-miR-4653-5p hsa-miR-218-5p hsa-miR-34a-5p hsa-miR-494-3p hsa-miR-205-5p hsa-miR-548ac hsa-miR-1281 hsa-miR-5698 hsa-miR-509-3-5p hsa-miR-93-3p
hsa-miR-4284 hsa-miR-548aq-3p hsa-miR-1205 hsa-miR-607 hsa-miR-7160-5p hsa-miR-629-3p hsa-miR-1206 hsa-miR-6771-3p hsa-miR-940 hsa-miR-599 hsa-miR-670-3p hsa-miR-548z hsa-miR-4798-3p hsa-miR-661 hsa-miR-3689c hsa-miR-4699-3p hsa-miR-3145-3p hsa-miR-6779-5p hsa-miR-33a-5p hsa-miR-8485 hsa-miR-6722-3p hsa-miR-10b-5p hsa-miR-1910-3p hsa-miR-190a-3p hsa-miR-106a-5p
hsa-miR-222-5p hsa-miR-2113 hsa-miR-6825-5p hsa-miR-6778-3p hsa-miR-4723-3p hsa-miR-625-5p hsa-miR-1-3p hsa-miR-612 hsa-miR-5006-3p hsa-miR-548az-5p hsa-miR-193b-3p hsa-miR-539-5p hsa-miR-7855-5p hsa-miR-26a-1-3p hsa-miR-204-5p hsa-miR-3129-5p hsa-miR-6860 hsa-miR-3921 hsa-miR-4684-5p hsa-miR-429 hsa-miR-5189-3p hsa-miR-548s hsa-miR-4487 hsa-miR-615-3p hsa-miR-3190-5p
hsa-miR-142-5p hsa-miR-450b-5p hsa-miR-1275 hsa-miR-548h-3p hsa-miR-548g-5p hsa-miR-598-5p hsa-miR-4659a-3p hsa-miR-6507-5p hsa-miR-199a-3p hsa-miR-3620-3p hsa-miR-340-3p hsa-miR-655-5p hsa-miR-4771 hsa-miR-93-5p hsa-miR-2392 hsa-miR-16-1-3p hsa-miR-8063 hsa-miR-1247-3p hsa-miR-192-5p hsa-miR-4537 hsa-miR-6880-5p hsa-miR-4469 hsa-miR-154-5p hsa-miR-200c-3p hsa-miR-4668-5p
hsa-miR-4723-5p hsa-miR-6881-3p hsa-miR-6732-3p hsa-miR-4477a hsa-miR-3942-5p hsa-miR-9-3p hsa-miR-371b-5p hsa-miR-619-5p hsa-miR-4710 hsa-miR-6748-3p hsa-miR-652-3p hsa-miR-367-5p hsa-miR-20b-5p hsa-miR-196a-5p hsa-miR-6741-3p hsa-miR-6815-5p hsa-miR-766-3p hsa-miR-548ah-3p hsa-miR-1298-5p hsa-miR-221-3p hsa-miR-541-5p hsa-miR-542-3p hsa-miR-6840-3p hsa-miR-2467-3p hsa-miR-3117-5p
hsa-miR-3667-3p hsa-miR-4755-5p hsa-miR-30e-3p hsa-miR-3161 hsa-miR-513b-5p hsa-miR-1290 hsa-miR-4434 hsa-miR-7111-3p hsa-miR-4494 hsa-miR-939-3p hsa-miR-205-3p hsa-miR-4464 hsa-miR-623 hsa-miR-942-5p hsa-miR-5192 hsa-miR-6512-3p hsa-miR-17-5p hsa-miR-30a-3p hsa-miR-5683 hsa-miR-103b hsa-miR-6865-5p hsa-miR-448 hsa-miR-26a-5p hsa-miR-19a-3p hsa-miR-33b-5p
hsa-miR-186-5p hsa-miR-4421 hsa-miR-6867-3p hsa-miR-5703 hsa-miR-4803 hsa-miR-593-3p hsa-miR-150-5p hsa-miR-329-3p hsa-miR-486-3p hsa-miR-6849-3p hsa-miR-1227-3p hsa-miR-6890-3p hsa-miR-21-5p hsa-miR-6784-3p hsa-miR-526b-3p hsa-miR-4789-3p hsa-miR-4516 hsa-miR-4786-5p hsa-miR-548aw hsa-miR-149-3p hsa-miR-4703-5p hsa-miR-513a-5p hsa-miR-4714-5p hsa-miR-510-3p hsa-miR-4306
hsa-miR-6836-5p hsa-miR-374b-3p hsa-miR-7977 hsa-miR-1288-5p hsa-miR-744-3p hsa-miR-887-5p hsa-miR-211-5p hsa-miR-6814-5p hsa-miR-548av-3p hsa-miR-24-3p hsa-miR-5582-3p hsa-miR-7703 hsa-miR-196a-3p hsa-miR-6875-3p hsa-miR-2116-3p hsa-miR-374b-5p hsa-miR-30d-5p hsa-miR-586 hsa-miR-1827 hsa-miR-578 hsa-miR-4485-5p hsa-miR-6769b-3p hsa-miR-6807-5p hsa-miR-552-3p hsa-miR-618
hsa-let-7b-5p hsa-miR-129-5p hsa-miR-520f-3p hsa-miR-548ae-3p hsa-miR-6808-5p hsa-miR-4649-3p hsa-miR-3926 hsa-miR-532-3p hsa-miR-1307-3p hsa-miR-142-3p hsa-miR-3680-5p hsa-miR-5010-3p hsa-miR-6740-3p hsa-miR-3689b-3p hsa-miR-3689d hsa-miR-29a-5p hsa-miR-5011-5p hsa-miR-3680-3p hsa-miR-4466 hsa-miR-4659b-3p hsa-miR-4645-5p hsa-miR-6780a-3p hsa-miR-548ag hsa-miR-665 hsa-miR-4665-5p
hsa-miR-548x-3p hsa-miR-4698 hsa-miR-548x-5p
